# Irm adhesion complexes (IRM-CAM)

Organism: Drosophila melanogaster
Source: FlyBase gene groups

Hbs-kirre cell adhesion complex (HK-CAM) (2):
- kirre (kin of irre)
- hbs (hibris)

Sns-kirre cell adhesion complex (SK-CAM) (2):
kirre, sns

Hbs-rst cell adhesion complex (HR-CAM) (2):
- rst (roughest)
- hbs (hibris)

Rst-sns cell adhesion complex (RS-CAM) (2):
- sns (sticks and stones)
- rst (roughest)

Identifier: FBgg0001980
Child terms with annotated genes: Hbs-kirre cell adhesion complex (HK-CAM) (2); Sns-kirre cell adhesion complex (SK-CAM) (2); Hbs-rst cell adhesion complex (HR-CAM) (2); Rst-sns cell adhesion complex (RS-CAM) (2)
